# positive regulation of mitotic cell cycle phase transition

Organism: Mus musculus
Source: Gene Ontology annotations
Aspect: biological process
Evidence codes: IEA electronic annotation; IMP mutant phenotype; ISO sequence orthology; ISS sequence or structural similarity

Any process that activates or increases the frequency, rate or extent of mitotic cell cycle phase transition.

Genes annotated directly (3):
- Cul3 (cullin 3): involved in, ISS; IEA; ISO
- Klhl18 (kelch-like 18): involved in, IEA; ISO
- Tmod3 (tropomodulin 3): acts upstream of or within, IMP (positively regulates mitotic cell cycle phase transition) PMID:24159174

Further genes annotated to more specific terms (98):
Adam17, Adamts1, Aif1, Akt1, Anapc11, Anapc5, Anapc7, Ankrd17, Anp32b, Anxa1, Apex1, App, Birc5, Brd4, Camk2d, Ccnb1, Ccnd1, Ccnd2, Ccnd3, Ccne1, Ccne2, Cdc16, Cdc20, Cdc23, Cdc25a,
Cdc25b, Cdc25c, Cdc7, Cdk1, Cdk4, Cenpe, Chek1, Cpap, Cpsf3, Crebbp, Cul4a, Cul4b, Cyp1a1, Dbf4, Ddr2, Ddx3x, Dtl, Egfr, Eif4g1, Fbxo5, Fgf10, Hspa2, Kcna5, Kmt2e, Larp7,
Lmnb1, Lsm10, Lsm11, Mad1l1, Mad2l1bp, Mblac1, Mdm2, Mepce, Mir124a-1, Mir124a-2, Mir124a-3, Mta3, Mtbp, Neurog1, Nsmce2, Pbx1, Pim1, Plcb1, Plk1, Plrg1, Prap1, Rab11a, Rad51b, Rad51c, Rb1,
Rcc2, Rdx, Rgcc, Rptor, Rrm1, Rrm2, Rrm2b, Sass6, Sin3a, Ska1, Ska3, Smarcd3, Stil, Stox1, Tert, Tfdp1, Tgfb1, Ube2c, Ube2e2, Usp44, Vps4b, Wee1, Wnt10b

Identifier: GO:1901992
Synonyms: up regulation of mitotic cell cycle phase transition; up-regulation of mitotic cell cycle phase transition; upregulation of mitotic cell cycle phase transition
Parent terms: is a positive regulation of mitotic cell cycle; is a positive regulation of cell cycle phase transition; is a regulation of mitotic cell cycle phase transition
Regulates: positively regulates mitotic cell cycle phase transition
Child terms with annotated genes: positive regulation of G2/M transition of mitotic cell cycle (31); positive regulation of exit from mitosis (7); positive regulation of mitotic metaphase/anaphase transition (18); positive regulation of G1/S transition of mitotic cell cycle (48)
